Organism: Homo sapiens
Source: miEAA, miRTarBase mature

microRNAs (1):
hsa-miR-375-3p

microRNA set: GAS8
